Structure: opercle
Species: Danio rerio
Database: Alliance of Genome Resources curated wild-type expression
Description: Dermal bone that articulates anteriorly with the hyomandibula. The opercle is paired and typically the largest bone of the opercular series.  It is derived from the neural crest and is located in 2nd pharyngeal arch.
Identifier: ZFA:0000250
Synonyms: opercles
Parent terms: is a dermal bone; part of opercular flap; part of dermatocranium; part of dorsal hyoid arch
Aspect: zebrafish anatomy

Genes expressed here (41):
- arl15b (ARF like GTPase 15b): (Adult, RT-PCR) PMID:29093028
- asip1 (agouti signaling protein 1): (Larval:Protruding-mouth, RNA in situ) PMID:25469713; (Larval:Day 6, RNA in situ) PMID:25469713
- bglap (bone gamma-carboxyglutamate protein): (Adult, RT-PCR) PMID:29648648; (Adult, western) PMID:29648648
- bmp3 (bone morphogenetic protein 3): (Hatching:Long-pec, RNA in situ) PMID:25328556
- bmper (BMP binding endothelial regulator): (Hatching:Pec-fin, RNA in situ) PMID:19161246; (Larval:Day 5, RNA in situ) PMID:19161246; 3 more
- col10a1a (collagen, type X, alpha 1a): (Larval:Protruding-mouth, RNA in situ) PMID:17033725; (Larval:Protruding-mouth, RNA in situ) PMID:26183770; 29 more
- col1a2 (collagen, type I, alpha 2): (Larval:Day 4, RNA in situ) PMID:21670068; (Hatching:Pec-fin, RNA in situ) PMID:19161246; 5 more
- col2a1a (collagen, type II, alpha 1a): (Adult, RT-PCR) PMID:29648648
- cyp26b1 (cytochrome P450 family 26 subfamily B member 1): (Larval:Protruding-mouth, RNA in situ) PMID:18927155
- dlx1a (distal-less homeobox 1a): (Larval:Day 4, RNA in situ) PMID:16534783; (Larval:Day 5, RNA in situ) PMID:16534783; 1 more
- dlx2a (distal-less homeobox 2a): (Larval:Day 4, RNA in situ) PMID:16534783; (Larval:Protruding-mouth, RNA in situ) PMID:16534783; 3 more
- dlx2b (distal-less homeobox 2b): (Larval:Day 5, RNA in situ) PMID:16534783; (Larval:Day 4, RNA in situ) PMID:16534783; 1 more
- dlx3b (distal-less homeobox 3b): (Larval:Day 4, RNA in situ) PMID:16534783; (Larval:Day 6, RNA in situ) PMID:16534783; 4 more
- dlx4a (distal-less homeobox 4a): (Larval:Days 7-13, RNA in situ) PMID:16534783; (Larval:Protruding-mouth, RNA in situ) PMID:16534783; 3 more
- dlx4b (distal-less homeobox 4b): (Larval:Day 4, RNA in situ) PMID:16534783; (Larval:Protruding-mouth, RNA in situ) PMID:16534783; 1 more
- dlx5a (distal-less homeobox 5a): (Larval:Days 7-13, RNA in situ) PMID:16534783; (Larval:Day 5, RNA in situ) PMID:16534783; 3 more
- dlx6a (distal-less homeobox 6a): (Larval:Day 5, RNA in situ) PMID:16534783; (Larval:Day 4, RNA in situ) PMID:16534783; 1 more
- dusp6 (dual specificity phosphatase 6): (Adult, RT-PCR) PMID:29648648
- enpp1 (ectonucleotide pyrophosphatase/phosphodiesterase 1): (Larval:Day 4, RNA in situ) PMID:24906371
- etv4 (ETS variant transcription factor 4): (Adult, RT-PCR) PMID:29648648
- fgf8a (fibroblast growth factor 8a): (Adult, RNA in situ) PMID:17448458
- hapln1a (hyaluronan and proteoglycan link protein 1a): (Larval:Day 5, RNA in situ) PMID:19267601; (Larval:Day 4, RNA in situ) PMID:19267601
- ihha (Indian hedgehog signaling molecule a): (Larval:Protruding-mouth, RNA in situ) PMID:24269905
- ins (preproinsulin): (Adult, RT-PCR) PMID:28380670
- insb (preproinsulin b): (Adult, RT-PCR) PMID:28380670
- kazald3 (Kazal-type serine peptidase inhibitor domain 3): (Larval:Day 5, RNA in situ) PMID:41782814; (Larval:Protruding-mouth, RNA in situ) PMID:41782814
- lmna (lamin A): (Hatching:Long-pec, RNA in situ) PMID:21479207; (Larval:Protruding-mouth, RNA in situ) PMID:21479207
- mapk3 (mitogen-activated protein kinase 3): (Adult, RT-PCR) PMID:29648648
- panx3 (pannexin 3): (Larval:Protruding-mouth, RNA in situ) PMID:26183770; (Larval:Day 4, RNA in situ) PMID:26183770
- pthlhb (parathyroid hormone-like hormone b): (Larval:Protruding-mouth, RNA in situ) PMID:22761277
- runx1 (RUNX family transcription factor 1): (Hatching:Long-pec, RNA in situ) PMID:17013873; (Larval:Protruding-mouth, RNA in situ) PMID:17013873; 1 more
- runx2a (RUNX family transcription factor 2a): (Hatching:Pec-fin, RNA in situ) PMID:24040141; (Hatching:Pec-fin, RNA in situ) PMID:19161246; 11 more
- runx2b (RUNX family transcription factor 2b): (Hatching:Pec-fin, RNA in situ) PMID:24040141; (Hatching:Pec-fin, RNA in situ) PMID:19161246; 16 more
- sgms2a (sphingomyelin synthase 2a): (Larval:Protruding-mouth, RNA in situ) PMID:41143154
- sod3b (superoxide dismutase 3, extracellular b): (Larval:Protruding-mouth, RNA in situ) PMID:33476796
- sp7 (Sp7 transcription factor): (Hatching:Long-pec, RNA in situ) PMID:20506187; (Hatching:Long-pec, RNA in situ) PMID:26689368; 17 more
- sparc (secreted protein, acidic, cysteine-rich (osteonectin)): (Larval:Day 5, RNA in situ) PMID:19161246; (Larval:Day 4, RNA in situ) PMID:21670068; 4 more
- spp1 (secreted phosphoprotein 1): (Larval:Protruding-mouth, RNA in situ) PMID:18927157; (Larval:Day 5, RNA in situ) PMID:18927157
- tcf7 (transcription factor 7): (Larval:Protruding-mouth, RNA in situ) PMID:19161246; (Larval:Day 5, RNA in situ) PMID:19161246; 2 more
- vcanb (versican b): (Larval:Day 5, RNA in situ) PMID:15003632; (Larval:Day 4, RNA in situ) PMID:15003632; 1 more
- xylt1 (xylosyltransferase I): (Larval:Protruding-mouth, RNA in situ) PMID:21901110
